GO term: volume-sensitive anion channel activity
Species: Canis lupus familiaris
Database: Gene Ontology annotations
Description: Enables the transmembrane transfer of a monoatomic anion by a volume-sensitive channel. A volume-sensitive channel is a channel that responds to changes in the volume of a cell.
Identifier: GO:0005225
Parent terms: is a monoatomic anion channel activity
Child terms with annotated genes: volume-sensitive chloride channel activity (3)
Aspect: molecular function
Evidence codes: IBA biological aspect of ancestor; IEA electronic annotation

Genes annotated directly (4):
- LRRC8A (leucine rich repeat containing 8 VRAC subunit A): enables, IBA; IEA
- LRRC8B (leucine rich repeat containing 8 VRAC subunit B): contributes to, IEA
- LRRC8D (leucine rich repeat containing 8 VRAC subunit D): enables, IBA; IEA
- LRRC8E (leucine rich repeat containing 8 VRAC subunit E): enables, IBA; IEA

Further genes annotated to more specific terms (3):
TTYH1, TTYH2, TTYH3
